# regulation of ribosome biogenesis

Organism: Bos taurus
Source: Gene Ontology annotations
Aspect: biological process
Evidence codes: IEA electronic annotation; ISS sequence or structural similarity

Any process that modulates the rate, frequency or extent of ribosome biogenesis. Ribosome biogenesis is the cellular process that results in the biosynthesis of constituent macromolecules, assembly, and arrangement of constituent parts of ribosome subunits.

Genes annotated directly (4):
- AFG2B (AFG2 AAA ATPase homolog B): involved in, IEA
- AIRIM (AFG2 interacting ribosome maturation factor): involved in, IEA
- METTL18 (methyltransferase 18, RPL3 N3(tau)-histidine): involved in, ISS
- ZNF574 (zinc finger protein 574): involved in, ISS; IEA

Further genes annotated to more specific terms (3):
KAT2B USP16 NUDT16

Identifier: GO:0090069
Parent terms: is a regulation of cellular component biogenesis
Regulates: regulates ribosome biogenesis
Child terms with annotated genes: positive regulation of ribosome biogenesis (1); negative regulation of ribosome biogenesis (2)
